GO term: positive regulation of cellular extravasation
Species: Sus scrofa
Database: Gene Ontology annotations
Description: Any process that activates or increases the frequency, rate, or extent of cellular extravasation.
Identifier: GO:0002693
Synonyms: up regulation of cellular extravasation; up-regulation of cellular extravasation; upregulation of cellular extravasation
Parent terms: is a positive regulation of leukocyte migration; is a regulation of cellular extravasation
Regulates: positively regulates cellular extravasation
Child terms with annotated genes: positive regulation of neutrophil extravasation (4); positive regulation of T cell extravasation (1); positive regulation of monocyte extravasation (2)
Aspect: biological process
Evidence codes: IBA biological aspect of ancestor; IEA electronic annotation

Genes annotated directly (4):
- ADAM8 (ADAM metallopeptidase domain 8): involved in, IBA
- PLVAP (plasmalemma vesicle associated protein): involved in, IBA; IEA
- LYVE1 (lymphatic vessel endothelial hyaluronan receptor 1): involved in, IEA
- ICAM1 (intercellular adhesion molecule 1): involved in, IEA

Further genes annotated to more specific terms (5):
MDK, AGER, CCR2, A0A8W4FHP1, LOC102166402
